# GOBP_AMINO_ACID_IMPORT_ACROSS_PLASMA_MEMBRANE

Organism: Homo sapiens
Source: MSigDB 2026.2.Hs, GO biological process

amino acid import across plasma membrane

Members (51):
SLC7A2 CLTRN SLC7A6 SLC17A8 SLC1A4 TNF SLC43A2 SLC7A11 PER2 ATP1A2 SLC6A5 ARL6IP1 RGS4 SLC1A1 SLC38A4 SLC6A9 ACE2 SLC36A1 SLC1A6 NTSR1 SLC38A1 SLC7A10 ITGB1 SLC7A3 SLC1A5
SLC36A4 SLC7A8 ARL6IP5 SLC16A2 SLC22A2 SLC6A19 SLC6A6 SLC7A7 SLC47A1 SLC7A1 SLC7A5 SLC38A5 SLC6A20 SLC6A7 SLC43A1 SLC6A13 SLC38A3 TSPO2 SLC3A2 SLC22A4 SLC38A2 RGS2 SLC1A3 SLC7A4 SLC6A14
SLC1A2

Exact source: GO:0089718
